Phenotype: resistance to chemicals: decreased (hydrogen peroxide | strobilurin antifungal agent)
Species: Saccharomyces cerevisiae S288C
Database: Saccharomyces Genome Database phenotype annotations
Parent terms: is a resistance to chemicals: decreased

Genes whose perturbation gives this phenotype (1):
- TSA1 (thioredoxin peroxidase TSA1): null, classical genetics PMID:16463173
